inclusion body myopathy with early-onset Paget disease of bone with or without frontotemporal dementia 1
Mus musculus, Alliance of Genome Resources disease annotations

An inclusion body myopathy with Paget disease of bone and frontotemporal dementia that has material basis in heterozygous mutation in VCP on chromosome 9p13.3.

Identifier: DOID:0111385
Synonyms: IBMPFD1; inclusion body myopathy with early-onset Paget disease with or without frontotemporal dementia 1; INCLUSION BODY MYOPATHY WITH PAGET DISEASE OF BONE AND FRONTOTEMPORAL DEMENTIA TYPE 1; MSP1; multisystem proteinopathy 1
Parent terms: is a autosomal dominant disease; is a inclusion body myopathy with Paget disease of bone and frontotemporal dementia
Evidence codes: IEA electronic annotation

Associated genes (1):
- Vcp (valosin containing protein): implicated via orthology, IEA based on TER94 (Dme), VCP (Hsa)
